Compound: LY-293558
Species: Homo sapiens
Database: Probes & Drugs

Targets (12):
- GRIK5 (glutamate ionotropic receptor kainate type subunit 5): biochemical pActivity 5.38
- GRIA3 (glutamate ionotropic receptor AMPA type subunit 3): biochemical pActivity 5.54
- GRIN2A (glutamate ionotropic receptor NMDA type subunit 2A): biochemical pActivity 4.58
- GRIN2B (glutamate ionotropic receptor NMDA type subunit 2B): biochemical pActivity 4.58
- GRIN2D (glutamate ionotropic receptor NMDA type subunit 2D): biochemical pActivity 4.58
- GRIN1 (glutamate ionotropic receptor NMDA type subunit 1): biochemical pActivity 4.58
- GRIN3A (glutamate ionotropic receptor NMDA type subunit 3A): biochemical pActivity 4.58
- GRIA4 (glutamate ionotropic receptor AMPA type subunit 4): biochemical pActivity 5.54
- GRIN3B (glutamate ionotropic receptor NMDA type subunit 3B): biochemical pActivity 4.58
- GRIA2 (glutamate ionotropic receptor AMPA type subunit 2): biochemical pActivity 5.49
- GRIA1 (glutamate ionotropic receptor AMPA type subunit 1): biochemical pActivity 5.54
- GRIN2C (glutamate ionotropic receptor NMDA type subunit 2C): biochemical pActivity 4.58
